Targeted protein degradation
Mus musculus, MouseCyc, ConsensusPathDB

Genes (59):
Psmb11 Psmd8 Anapc5 Ube2b Uba1 Psmc3 Psmd1 Anapc13 Psmb8 Cdc26 Psmd4 Psmd14 Ube3b Psmd13 Uba6 Anapc11 Psma1 Psmc5 Uba1y Cdc16 Psmd2 Psmb2 Psmc2 Anapc2 Psma5
Psmc6 Psmb5 Psma8 Anapc7 Psmb3 Psma3 Adrm1 Psma7 Psmb4 Ube3c Anapc4 Cdc27 Psmd11 Psmc1 Psmd7 Psmd6 Anapc10 Ube2c Psmb1 Psma2 Psmc4 Ube2a Psmb9 Psmb10 Psmb6
Cdc23 Anapc1 Psma6 Ube3a Psmb7 Sem1 Psmd12 Psmd3 Psma4
